Compound: Cl-IB-MECA
Species: Homo sapiens
Database: DSigDB
Evidence: ChEMBL activity

Targets (1):
- NFE2L2 (NFE2 like bZIP transcription factor 2): Potency 18356.4 nM
